Structure: um2
Species: Caenorhabditis elegans
Database: WormBase anatomy annotations
Description: Uterine muscle 2
Identifier: WBbt:0004879
Parent terms: is a uterine muscle, type 2

Genes expressed here (1):
- unc-53 (Adapter protein unc-53;Calponin-homology (CH) domain-containing protein): WBPaper00005353
